GO term: regulation of transcription initiation by RNA polymerase II
Species: Mus musculus
Database: Gene Ontology annotations
Description: Any process that modulates the rate, frequency or extent of a process involved in starting transcription from an RNA polymerase II promoter.
Identifier: GO:0060260
Synonyms: regulation of transcription initiation from RNA polymerase II promoter
Parent terms: is a regulation of transcription by RNA polymerase II; is a regulation of DNA-templated transcription initiation
Regulates: regulates transcription initiation at RNA polymerase II promoter
Child terms with annotated genes: regulation of transcriptional start site selection at RNA polymerase II promoter (1); regulation of RNA polymerase II transcription preinitiation complex assembly (10); positive regulation of transcription initiation by RNA polymerase II (69); negative regulation of transcription initiation by RNA polymerase II (8)
Aspect: biological process
Evidence codes: IEA electronic annotation; ISO sequence orthology; ISS sequence or structural similarity

Genes annotated directly (1):
- Foxo1 (forkhead box O1): involved in, ISS; ISO; IEA

Further genes annotated to more specific terms (77):
- Med15 (mediator complex subunit 15)
- Taf11 (TATA-box binding protein associated factor 11)
- Med25 (mediator complex subunit 25)
- Med17 (mediator complex subunit 17)
- Pias1 (protein inhibitor of activated STAT 1)
- Med16 (mediator complex subunit 16)
- Xpa (xeroderma pigmentosum, complementation group A)
- Med6 (mediator complex subunit 6)
- Tbp (TATA box binding protein)
- Med9 (mediator complex subunit 9)
- Med23 (mediator complex subunit 23)
- Zfp473 (zinc finger protein 473)
- Med1 (mediator complex subunit 1)
- Taf3 (TATA-box binding protein associated factor 3)
- Hnf1a (HNF1 homeobox A)
- Nfkb1 (nuclear factor of kappa light polypeptide gene enhancer in B cells 1, p105)
- Med29 (mediator complex subunit 29)
- Taf4b (TATA-box binding protein associated factor 4b)
- Taf7 (TATA-box binding protein associated factor 7)
- Med26 (mediator complex subunit 26)
- Hey2 (hairy/enhancer-of-split related with YRPW motif 2)
- Taf13 (TATA-box binding protein associated factor 13)
- Taf10 (TATA-box binding protein associated factor 10)
- Ercc1 (excision repair cross-complementing rodent repair deficiency, complementation group 1)
- Pwwp2a (PWWP domain containing 2A)
- Med19 (mediator complex subunit 19)
- Taf9 (TATA-box binding protein associated factor 9)
- Ahr (aryl-hydrocarbon receptor)
- Taf8 (TATA-box binding protein associated factor 8)
- Med11 (mediator complex subunit 11)
- Gtf2a2 (general transcription factor II A, 2)
- Med10 (mediator complex subunit 10)
- Hmgb1 (high mobility group box 1)
- Taf5 (TATA-box binding protein associated factor 5)
- Taf2 (TATA-box binding protein associated factor 2)
- Dhx36 (DEAH-box helicase 36)
- Med28 (mediator complex subunit 28)
- Med8 (mediator complex subunit 8)
- Ctnnbip1 (catenin beta interacting protein 1)
- Creb1 (cAMP responsive element binding protein 1)
- Hnf1b (HNF1 homeobox B)
- Med30 (mediator complex subunit 30)
- Znhit1 (zinc finger, HIT domain containing 1)
- Trp53 (transformation related protein 53)
- Med14 (mediator complex subunit 14)
- Sumo1 (small ubiquitin-like modifier 1)
- Med31 (mediator complex subunit 31)
- Med22 (mediator complex subunit 22)
- Med12 (mediator complex subunit 12)
- Med21 (mediator complex subunit 21)
- Ikzf1 (IKAROS family zinc finger 1)
- Med7 (mediator complex subunit 7)
- Cand1 (cullin associated and neddylation disassociated 1)
- Taf1 (TATA-box binding protein associated factor 1)
- Nfkbia (nuclear factor of kappa light polypeptide gene enhancer in B cells inhibitor, alpha)
- Paxip1 (PAX interacting (with transcription-activation domain) protein 1)
- Zfp451 (zinc finger protein 451)
- Med20 (mediator complex subunit 20)
- Ercc6 (excision repair cross-complementing rodent repair deficiency, complementation group 6)
- Taf12 (TATA-box binding protein associated factor 12)
- Srf (serum response factor)
- Psmc6 (proteasome (prosome, macropain) 26S subunit, ATPase, 6)
- Taf6 (TATA-box binding protein associated factor 6)
- Nkx2-5 (NK2 homeobox 5)
- Sub1 (SUB1 homolog, transcriptional regulator)
- Pou5f1 (POU domain, class 5, transcription factor 1)
- Gtf2a1 (general transcription factor II A, 1)
- Med27 (mediator complex subunit 27)
- Med24 (mediator complex subunit 24)
- Taf4 (TATA-box binding protein associated factor 4)
- Wnt10b (WNT family member 10B)
- Myc (Myc proto-oncogene, bHLH transcription factor)
- Thra (thyroid hormone receptor alpha)
- Kat8 (K(lysine) acetyltransferase 8)
- Med4 (mediator complex subunit 4)
- Med13 (mediator complex subunit 13)
- Med18 (mediator complex subunit 18)
